Gene list: granular layer corpus cerebelli
Species: Danio rerio
Database: FishEnrichr library Phenotype GeneRIF Predicted zscore
Set type: genes predicted for the term from their co-expression with genes already linked to it

Genes (72):
pth4 clstn1 ldb2a galr2b spred2b npas4a ifng1r kcnip3b dmxl2 olfm1a cdx1b snap25a mul2 pcdh19 pcdh17 zic1 sst1.1 glra1 arnt2 pcdh15a lef1 avpr1ab kif1b sox6 kidins220b
asic2 slit1a clcn2b hsp70.3 crmp1 l1camb nr5a1a lurap1 dpysl3 hsp90aa1.2 cntn2 cntn1b shox fez1 diras1a aicda scn8aa fgf1a abrab dkk3a zic3 draxina fgf5 stmn4 tcf7l2
agrn hdac4 atp6v1aa sim1a scube1 rac3b cacna1ab cdk5r1b msi2b nsfa gbp4 rxfp1 gabrb2a apc gcgrb adarb1a tnni1a cacna1aa ntrk2b islr2 opn4xb kif5aa
